MP:0004984 increased osteoclast cell number
Mus musculus, Enrichr library MGI Mammalian Phenotype 2017

Set type: genes associated with a phenotype

Genes (58):
Tnfrsf11b, Lrrk1, Iapp, Ncor2, Farp2, Tcf7, Clcn7, Notch2, Sgpl1, Inpp4b, Trpv5, Ctsk, Dkk2, Bglap, CCL13, Tob2, Ggt1, Esr1, P2rx7, Nlrp3, Nfe2, Inpp5d, Spp1, Ighm, Mitf,
Ciita, Sfrp4, Postn, Id1, Ppard, Vcp, Cartpt, Tmem178, Itgb3, Lif, Lifr, Hspg2, Akr1a1, Gata1, Wdr1, Cldn18, Sqstm1, Tcirg1, Fgfr3, Cnot3, Irs1, Clec2d, Wrn, Il6st, Egr1, Gpr55,
Stat1, Ebf1, Fblim1, Gnptab, Fosl2, Thrb, Sh3bp2
